Organism: Caenorhabditis elegans
Source: GTRD 18.06 (part 2 of 3)
Method: at least one ChIP-seq meta-cluster of the factor in the promoter, -1000 to +100 bp from the transcription start site

Bound genes, continued:
F10G8.12 F11A1.11 F11A1.t1 F11A1.t2 F11A10.6 F11A10.9 F11C1.1 F11C1.11 F11C1.12 F11C1.7 F11C7.6 F11D5.1 F11E6.11 F11E6.19 F11E6.21 F11H8.6 F11H8.t1 F12A10.1 F12A10.8 F12D9.18 F12D9.5 F12D9.7 F12D9.t1 F12D9.t2 F12D9.t3
F12D9.t4 F12D9.t5 F12D9.t6 F12F6.11 F12F6.13 F12F6.14 F12F6.17 F13A7.11 F13A7.14 F13B12.1 F13B12.2 F13C5.1 F13C5.2 F13D11.11 F13D11.13 F13D11.14 F13D11.17 F13D11.20 F13D11.4 F13D11.9 F13D12.10 F13D12.11 F13E9.13 F13E9.20 F13G11.144
F13G11.145 F13G11.t1 F13G3.10 F13H10.3 F13H10.6 F13H6.15 F13H6.18 F13H8.1 F13H8.11 F13H8.2 F14B4.4 F14B4.t1 F14B4.t2 F14B8.t1 F14D12.10 F14D12.11 F14F7.6 F14F7.t1 F14F9.8 F14H8.10 F15A8.17 F15A8.19 F15A8.t1 F15A8.t2 F15B9.14
F15B9.t1 F15D3.t1 F15E6.3 F15E6.9 F15G9.5 F15G9.8 F15G9.t1 F15G9.t2 F16A11.13 F16A11.5 F16A11.7 F16B12.4 F16B12.6 F16B4.4 F16F9.1 F17A2.t1 F17A9.4 F17C11.11 F17C11.12 F17C11.16 F17C11.24 F17C11.4 F17C8.10 F17C8.12 F17C8.3
F17C8.8 F17E5.2 F17E9.5 F17H10.1 F17H10.2 F17H10.8 F17H10.t1 F18A11.5 F18C5.10 F18C5.13 F18C5.t1 F18E3.11 F18E3.13 F18E9.11 F18E9.3 F18G5.6 F18G5.t1 F18H3.1 F18H3.4 F18H3.7 F19B10.1 F19B10.13 F19B2.5 F19B6.1 F19C6.11
F19C6.12 F19C6.2 F19C6.4 F19C6.8 F19D8.9 F19F10.11 F19G12.10 F19G12.14 F19H6.t1 F19H8.6 F19H8.t1 F20D1.13 F20D1.15 F20D1.3 F20D12.10 F20D12.12 F20D6.10 F20G2.7 F20H11.4 F21A3.10 F21A3.t2 F21C10.10 F21C10.3 F21C3.t1 F21D12.3
F21D5.3 F21D5.4 F21D5.7 F21F3.6 F21F3.7 F21F8.6 F22A3.11 F22A3.13 F22A3.14 F22A3.17 F22B3.16 F22B3.19 F22B5.11 F22B5.4 F22B7.1 F22B7.16 F22B7.t1 F22B7.t2 F22B7.t5 F22B8.7 F22D3.8 F22E12.10 F22E12.12 F22E12.9 F22E5.19
F22F1.10 F22F1.3 F22F1.5 F22F1.7 F22F1.8 F22F1.9 F22F1.t1 F22F1.t3 F22F1.t4 F22F1.t5 F22F1.t6 F22F1.t9 F22F7.7 F22G12.4 F22G12.8 F22G12.t1 F22H10.2 F22H10.3 F23A7.t1 F23B12.7 F23D12.t1 F23D12.t2 F23F1.4 F23F12.13 F23H11.4
F23H12.20 F25B3.5 F25B4.3 F25B4.4 F25B4.7 F25B5.3 F25B5.6 F25D1.10 F25D1.11 F25D7.11 F25D7.9 F25E2.3 F25E5.1 F25E5.5 F25E5.8 F25F2.1 F25F6.2 F25F6.3 F25F6.4 F25F6.t1 F25F6.t2 F25G6.9 F25H2.15 F25H2.4 F25H5.9
F25H9.2 F25H9.7 F26A1.1 F26A10.12 F26A10.14 F26A10.15 F26A10.18 F26A10.9 F26A3.4 F26D11.1 F26E4.14 F26E4.16 F26E4.17 F26E4.4 F26E4.7 F26F12.11 F26F12.13 F26F12.15 F26F12.3 F26F2.7 F26F4.14 F26G1.1 F26G1.3 F27C1.17 F27C1.2
F27C1.4 F27D4.11 F27D4.4 F27D4.7 F27D9.13 F28A12.5 F28A12.7 F28A12.9 F28B12.1 F28B4.6 F28C1.10 F28C1.11 F28C10.3 F28C6.11 F28D1.13 F28D9.6 F28E10.11 F28F5.14 F28F5.4 F28F5.6 F28F8.11 F28F8.12 F28F8.9 F28F8.t3 F28F8.t4
F28H6.4 F28H6.7 F28H6.8 F28H6.9 F28H6.t1 F28H6.t2 F28H6.t3 F28H6.t5 F28H6.t6 F29A7.3 F29A7.4 F29A7.6 F29A7.8 F29B9.11 F29C4.12 F29C4.9 F29C4.t1 F29D10.6 F29D10.7 F29F11.15 F29F11.21 F29F11.7 F29G9.10 F29G9.12 F29G9.15
F29G9.9 F30A10.16 F30A10.9 F30F8.1 F30H5.4 F31A3.5 F31A3.6 F31B12.3 F31B12.6 F31B12.t1 F31D4.2 F31E3.10 F31E8.12 F31E8.20 F31E8.4 F31E8.8 F31F7.1 F31F7.2 F31F7.4 F31F7.5 F31F7.6 F32A11.1 F32A6.12 F32A6.t1 F32B4.t1
F32B5.11 F32B5.6 F32B5.7 F32B5.9 F32D1.3 F32D8.12 F32D8.13 F32D8.14 F32D8.17 F32D8.3 F32D8.5 F32E10.10 F32H2.10 F32H5.1 F32H5.3 F33A8.11 F33C8.6 F33C8.7 F33C8.8 F33C8.9 F33D11.15 F33E2.5 F33G12.t1 F33H12.7 F33H2.3
F34D10.4 F34H10.6 F34H10.7 F34H10.8 F34H10.t1 F35A5.10 F35A5.8 F35A5.t1 F35B12.10 F35B12.17 F35B3.7 F35C11.6 F35D11.4 F35F10.1 F35F11.4 F35G12.7 F35G2.3 F35H12.1 F35H8.10 F35H8.2 F35H8.t1 F36A2.7 F36A2.9 F36D3.1 F36D4.11
F36D4.5 F36G3.3 F36H1.13 F36H1.15 F36H1.17 F37A8.5 F37A8.7 F37B12.3 F37B12.5 F37B12.9 F37C4.4 F37F2.2 F37F2.4 F37H8.6 F38A1.8 F38A5.2 F38A6.4 F38A6.7 F38A6.8 F38B7.12 F38B7.15 F38B7.16 F38B7.3 F38E1.6 F38E11.10
F38E11.14 F38E11.23 F38E11.9 F38E9.8 F38G1.t2 F38H4.16 F39B1.5 F39B1.t1 F39B2.14 F39B2.3 F39D8.3 F39E9.10 F39G3.3 F39H11.1 F39H2.3 F40A3.6 F40A3.7 F40B5.2 F40B5.6 F40E3.8 F40E3.9 F40F11.3 F40F11.5 F40F11.6 F40F12.9
F40F4.7 F40F8.11 F40F8.5 F40F9.14 F40F9.15 F40G9.6 F40H3.15 F40H3.16 F41A4.3 F41A4.t1 F41B4.1 F41B4.3 F41C3.8 F41D3.16 F41D9.15 F41D9.2 F41D9.t1 F41D9.t2 F41D9.t3 F41E6.12 F41E6.15 F41E6.5 F41G4.11 F41H10.3 F41H10.4
F42A10.12 F42A10.5 F42A10.t1 F42A10.t2 F42A6.6 F42A9.11 F42C5.13 F42C5.14 F42C5.16 F42C5.4 F42D1.11 F42D1.5 F42D1.7 F42D1.t1 F42F12.14 F42F12.t1 F42G10.4 F42G10.t1 F42G2.10 F42G2.2 F42G2.5 F42G2.7 F42G2.9 F42G2.t1 F42G4.5
F42G4.6 F42G4.9 F42G8.16 F42H10.2 F43A11.8 F43C11.14 F43C11.6 F43C11.7 F43C9.9 F43C9.t1 F43D2.7 F43E12.1 F43E12.6 F43E12.t1 F43E2.1 F43G6.8 F43H9.3 F43H9.4 F44A2.10 F44A2.t1 F44A6.4 F44A6.5 F44B9.11 F44B9.8 F44E2.7
F44E2.8 F44E2.9 F44E5.14 F44E5.4 F44E5.5 F44E7.13 F44E7.17 F44E7.4 F44E7.5 F44E7.9 F44E8.43 F44E8.44 F44F4.3 F45D3.11 F45D3.12 F45D3.15 F45D3.2 F45D3.3 F45D3.4 F45D3.9 F45E1.4 F45E10.2 F45E4.15 F45H7.11 F45H7.14
F45H7.8 F45H7.9 F45H7.t1 F46A9.10 F46B6.15 F46C5.10 F46C5.9 F46C8.16 F46C8.17 F46E10.3 F46F11.12 F46F11.8 F46F2.10 F46F2.12 F46F3.10 F46F3.15 F46F3.16 F46F3.18 F46F3.20 F46F3.23 F46F3.6 F46G10.4 F46G11.11 F46G11.19 F46G11.2
F46G11.t1 F46G11.t2 F46H5.2 F46H5.9 F46H6.11 F46H6.8 F47B10.10 F47B10.11 F47B10.12 F47B10.9 F47B3.9 F47B7.10 F47B7.11 F47B7.12 F47B7.2 F47B8.17 F47B8.2 F47B8.3 F47B8.4 F47C8.2 F47C8.4 F47C8.7 F47C8.8 F47D12.9 F47E1.13
F47E1.t1 F47F6.13 F47G3.4 F47G4.11 F47G4.12 F47G4.13 F47G4.9 F47G6.t1 F47H4.2 F48A11.4 F48A9.4 F48A9.6 F48B9.10 F48B9.11 F48B9.9 F48C1.11 F48C1.12 F48C1.13 F48C1.15 F48C11.5 F48D6.5 F48D6.6 F48E3.6 F48E8.8 F48F7.5
F48F7.6 F48G7.10 F48G7.15 F48G7.4 F48G7.9 F49B2.8 F49C12.12 F49C5.14 F49C5.15 F49C5.t2 F49C5.t4 F49D11.13 F49D11.t1 F49D11.t2 F49E2.5 F49E2.t1 F49E7.5 F49H12.3 F49H6.5 F49H6.8 F52B10.11 F52B10.14 F52B10.6 F52B11.5 F52B5.10
F52B5.9 F52C9.10 F52C9.t1 F52D10.12 F52D10.7 F52E1.15 F52E1.16 F52E1.2 F52E1.5 F52E10.10 F52E10.12 F52E10.7 F52E10.8 F52E10.t3 F52E10.t4 F52E10.t5 F52G3.1 F52H2.10 F52H2.14 F52H2.5 F52H2.t1 F52H2.t2 F52H3.6 F53A2.9 F53A9.6
F53B1.9 F53B2.8 F53B3.10 F53B3.12 F53B3.5 F53B3.8 F53C11.4 F53C11.5 F53C3.1 F53C3.6 F53E10.1 F53F1.14 F53F1.3 F53F10.7 F53F8.10 F53F8.5 F53G12.12 F53G12.15 F53G12.16 F53H1.3 F53H1.4 F53H2.3 F53H4.3 F53H4.4 F53H4.6
F53H4.7 F54A3.10 F54B11.5 F54B11.8 F54B8.4 F54C4.4 F54C9.12 F54C9.14 F54C9.16 F54C9.17 F54C9.3 F54C9.9 F54D10.5 F54D11.4 F54D12.16 F54D5.17 F54D5.22 F54D5.7 F54D5.9 F54D7.9 F54D8.6 F54D8.7 F54E4.14 F54E4.17 F54E7.10
F54E7.11 F54F12.5 F54F2.13 F54F7.t1 F54F7.t2 F54H12.9 F54H5.10 F54H5.12 F55A11.1 F55A11.10 F55A11.11 F55A11.13 F55A12.16 F55A12.5 F55A3.7 F55B12.10 F55C10.8 F55C12.13 F55C5.13 F55D12.1 F55F10.1 F55F3.4 F55F3.6 F55F3.8 F55F3.9
F55F3.t2 F55F8.3 F55G1.7 F55G7.1 F55G7.6 F55G7.t2 F55H12.7 F55H12.9 F55H2.5 F56A12.8 F56A6.6 F56A6.7 F56A8.10 F56A8.3 F56B3.11 F56C11.3 F56C3.9 F56C3.t1 F56C9.10 F56D12.10 F56D2.9 F56F10.10 F56F10.2 F56F3.10 F56F3.11
F56F3.13 F56F3.t1 F56F4.10 F56F4.11 F56F4.t2 F56G4.6 F56H11.10 F56H11.9 F56H9.2 F57A10.2 F57A8.1 F57B1.13 F57B10.17 F57B7.6 F57B9.1 F57C7.12 F57C7.14 F57C7.8 F57F5.7 F57F5.t1 F57G12.1 F57G12.4 F57G12.6 F57G12.t2 F57G8.13
F57G8.t3 F57H12.10 F58A3.6 F58A4.6 F58A6.1 F58A6.12 F58B3.6 F58D5.13 F58D5.5 F58D5.t1 F58E6.17 F58E6.8 F58F12.1 F58F12.9 F58F6.10 F58F9.1 F58G1.11 F59A2.5 F59A6.11 F59A7.8 F59B1.2 F59B1.6 F59B1.8 F59B10.4 F59B10.6
F59B10.7 F59C12.10 F59C12.11 F59C12.4 F59C12.7 F59C12.9 F59C12.t2 F59C12.t3 F59C6.10 F59C6.15 F59C6.16 F59C6.17 F59C6.18 F59C6.19 F59D12.5 F59D12.9 F59E12.14 F59F4.3 F59F5.9 faah-2 fah-1 fahd-1 famh-136 far-6 far-7
farl-11 fars-1 fat-3 fat-4 fat-6 fau-1 fbxa-128 fbxa-134 fbxa-137 fbxa-141 fbxa-146 fbxa-150 fbxa-152 fbxa-175 fbxa-21 fbxa-219 fbxa-222 fbxa-24 fbxa-3 fbxa-33 fbxa-39 fbxa-48 fbxa-55 fbxa-59 fbxa-60
fbxa-63 fbxa-65 fbxa-69 fbxa-72 fbxa-76 fbxa-77 fbxa-79 fbxa-85 fbxa-90 fbxa-97 fbxb-100 fbxb-107 fbxb-58 fbxb-66 fbxb-72 fbxb-85 fbxb-88 fbxc-14 fbxc-19 fbxc-23 fbxc-36 fbxc-41 fbxc-44 fbxc-57 fbxl-2
fbxl-3 fbxl-4 fbxo-11.2 fcd-2 fce-2 fcho-1 fdx-2 fem-1 fem-2 fib-1 fic-1 figl-1 fip-1 fip-4 fip-5 fipp-1 fipr-17 fipr-21 fipr-22 fkb-1 fkb-2 fkb-6 fkb-7 fkh-7 fkh-9
flap-1 flcn-1 fld-1 fli-1 fln-1 fln-2 flp-23 flr-4 flwr-1 fmo-2 fmo-5 fncm-1 fox-1 frg-1 frl-1 frm-10 frm-2 frm-3 frpr-14 fshr-1 ftn-1 ftt-2 fubl-2 fubl-3 fum-1
fust-1 fut-2 fzo-1 fzy-1 gad-1 gad-2 gap-3 gas-1 gba-1 gba-2 gbas-1 gbb-1 gbb-2 gbh-1 gbh-2 gck-1 gck-4 gcl-1 gclm-1 gcn-1 gcn-2 gcna-1 gcst-1 gcy-11 gcy-33
gcy-35 gda-1 gdh-1 gegf-1 gei-14 gei-6 gei-8 ges-1 gex-3 gex-4 gfat-1 gfi-3 gfl-1 ghi-1 gid-1 gid-2 gid-7 gid-8 git-1 glam-1 glb-1 gld-2 gld-3 gldi-2 gldi-4
gldi-8 gldr-2 glit-1 gln-1 gln-3 glo-3 glo-4 glr-3 glr-6 glrx-10 glrx-3 gly-13 gly-5 gly-6 gly-9 gmap-1 gmeb-1 gmn-1 gmpr-1 gmps-1 gob-1 golg-4 gon-14 got-1.2 gpa-1
gpap-1 gpb-1 gpb-2 gpc-2 gpcp-1 gpd-2 gpdh-1 gpdh-2 gphr-1 gpi-1 gpr-2 gpx-1 gras-1 grk-1 grld-1 grp-1 grsp-2 grsp-3 gskl-1 gsox-1 gsp-2 gsr-1 gss-1 gst-13 gst-20
gst-27 gst-28 gst-33 gst-38 gst-42 gst-43 gst-44 gst-7 gstk-1 gstk-2 gsy-1 gta-1 gtap-2 gtbp-1 gtsf-1 guk-1 gut-2 gyf-1 H01A20.2 H01A20.3 H01A20.4 H01A20.5 H03A11.11 H03A11.2 H04D03.5
H05C05.1 H05G16.2 H06A10.3 H06A10.t1 H06H21.8 H06I04.11 H06I04.12 H06I04.13 H06I04.8 H06I04.9 H08J11.11 H08J11.13 H08J11.t3 H08J11.t4 H08J11.t5 H09I01.2 H10D18.1 H10E21.1 H14A12.3 H14A12.8 H14E04.2 H16O14.77 H18N23.2 H20J04.6 H21P03.9
H22K11.8 H24G06.5 H28G03.2 H35B03.2 H35N09.t1 H35N09.t2 H36L18.5 H36N01.1 H36N01.4 H37A05.5 H37A05.6 H40L08.1 H40L08.2 H40L08.6 H41C03.3 hacd-1 hach-1 hadb-1 haf-2 haf-3 haps-1 har-1 hars-1 hat-1 hcp-1
hcp-3 hcp-4 hcp-6 hda-1 hda-6 hecd-1 hel-1 hex-3 hgap-1 hgap-2 hgo-1 hgrs-1 hid-1 hif-1 hil-2 hil-3 hil-7 him-10 hinf-1 hip-1 hira-1 his-24 his-3 his-31 his-32
his-37 his-4 his-42 his-5 his-59 his-6 his-60 his-61 his-62 his-63 his-64 his-67 his-68 his-71 his-72 hlh-11 hlh-30 hmbx-1 hmg-1.1 hmg-1.2 hmg-11 hmg-12 hmg-20 hmg-4 hmg-6
hmgr-1 hmgs-1 hmit-1.1 hmp-1 hphd-1 hpo-11 hpo-15 hpo-18 hpo-29 hpo-34 hpo-40 hpo-8 hpo-9 hpr-17 hpr-9 hrg-1 hrg-13 hrg-2 hrg-3 hrg-4 hrg-6 hrg-9 hrpa-1 hrpf-1 hrpf-2
hrpk-1 hrpl-1 hrpr-1 hrpu-1 hrpu-2 hsb-1 hsp-1 hsp-110 hsp-12.6 hsp-16.2 hsp-16.41 hsp-3 hsp-6 hsp-60 hsp-90 hsr-9 hst-2 hst-6 htz-1 hum-5 hum-8 hxk-2 hxk-3 hyl-2 hyls-1
icap-1 icd-1 icd-2 icl-1 icln-1 icp-1 ida-1 idhb-1 idhg-1 idhg-2 idpp-5 ifbp-1 ifd-1 ife-2 ife-3 ife-4 ifet-1 iff-2 ifg-1 ifp-1 ift-43 ift-81 ify-1 ikb-1 ikke-1
ile-1 ile-2 ilkp-1 ilys-5 ima-1 ima-2 imb-1 imb-2 imb-3 immp-1 immt-1 imp-2 imp-3 imph-1 inf-1 ins-12 ins-35 ins-39 ins-7 intk-1 ints-1 ints-11 ints-2 ints-4 ints-5
ints-9 inx-12 inx-13 inx-7 ipgm-1 ipla-2 ipla-3 ipla-6 ipla-7 ipp-5 ippk-1 irg-2 irk-3 irld-10 irld-24 irld-6 iscu-1 islo-1 isp-1 ist-1 istr-1 isw-1 isy-1 itsn-1 ivd-1
ivns-1 JC8.17 jhdm-1 jkk-1 jmjc-1 jmjd-1.2 jmjd-4 jnk-1 jph-1 jtr-1 jun-1 K01A12.9 K01A12.t2 K01A12.t4 K01A12.t5 K01A2.10 K01B6.9 K01D12.18 K01G5.10 K01G5.11 K02A11.5 K02A11.6 K02A11.9 K02A4.10 K02A4.11
K02A4.12 K02A4.13 K02A4.14 K02A4.3 K02A4.4 K02A4.5 K02A4.7 K02A4.8 K02A4.9 K02A4.t1 K02A4.t2 K02A6.3 K02B12.11 K02B12.t1 K02B9.6 K02B9.9 K02C4.2 K02C4.5 K02C4.7 K02C4.8 K02D10.1 K02D10.3 K02D10.4 K02D10.8 K02D7.8
K02D7.t1 K02E10.4 K02E10.6 K02E2.11 K02E2.12 K02E2.6 K02F2.11 K02F2.5 K02F2.8 K02F3.15 K02F3.2 K03B8.18 K03B8.t1 K03C7.10 K03C7.11 K03C7.6 K03C7.8 K03H1.19 K03H4.3 K03H4.4 K03H6.9 K03H6.t1 K03H9.14 K03H9.8 K04A8.12
K04A8.14 K04A8.16 K04A8.20 K04A8.t2 K04A8.t3 K04B12.2 K04B12.8 K04C1.2 K04C2.10 K04C2.11 K04C2.8 K04C2.t1 K04C2.t2 K04C2.t3 K04D7.17 K04F10.1 K04F10.7 K04G11.8 K04G2.15 K04G7.1 K04H4.12 K05C4.2 K05C4.7 K05C4.8 K05F1.10
K05F1.12 K05F1.6 K05G3.6 K05G3.t1 K06A4.13 K06A4.t1 K06A5.3 K06A9.2 K06A9.3 K06G5.10 K06G5.5 K06G5.6 K06H7.2 K06H7.7 K07A1.19 K07A1.20 K07A1.t1 K07A9.5 K07B1.4 K07B1.7 K07C10.2 K07C10.4 K07C10.5 K07C10.6 K07C10.t1
K07C11.7 K07C5.11 K07C5.13 K07C5.2 K07C5.3 K07D4.1 K07D4.2 K07E3.1 K07E3.4 K07E8.13 K07E8.7 K08A2.13 K08A8.4 K08B12.10 K08B12.6 K08B12.7 K08B12.8 K08B12.9 K08B4.7 K08B5.2 K08B5.4 K08B5.t1 K08B5.t2 K08D10.13 K08D12.3
K08D8.3 K08D8.7 K08D8.8 K08E5.10 K08E5.7 K08E7.11 K08E7.t1 K08F11.6 K08F11.7 K08F11.8 K08F4.14 K08F4.3 K08H10.13 K08H10.14 K08H10.16 K09A11.t1 K09A9.9 K09C4.1 K09C8.11 K09C8.t1 K09D9.1 K09E2.3 K09E9.1 K09E9.11 K09E9.3
K09E9.4 K09E9.5 K09E9.9 K09F5.12 K09F5.9 K09F6.10 K09F6.13 K09G1.1 K10B2.4 K10B3.5 K10B4.3 K10C3.10 K10C3.9 K10C8.5 K10C8.t1 K10D2.5 K10D3.6 K10D3.9 K10F12.10 K10F12.8 K10F12.9 K10H10.11 K11C4.6 K11D12.13 K11D2.4
K11D5.2 K11D9.10 K11E4.10 K11E4.11 K11E4.7 K11E4.9 K11E4.t1 K11E4.t2 K11E4.t3 K11E4.t6 K11G12.6 K11H12.12 K11H12.13 K11H12.8 K11H12.t1 K11H3.11 K11H3.t2 K12B6.9 K12C11.3 K12F2.3 K12F2.4 K12G11.12 K12H4.5 K12H6.12 K12H6.15
K12H6.6 kat-1 kbp-1 kbp-3 kbp-4 kbp-5 kcmf-1 kel-1 kel-3 kel-8 kgb-1 kin-1 kin-10 kin-14 kin-20 kin-29 kin-3 kin-32 klc-1 kle-2 klf-1 klp-11 klp-13 klp-15 klp-16
klp-18 klp-19 knl-1 knl-2 knl-3 kola-4 krr-1 kup-1 kvs-3 kxd-1 lact-4 lact-5 lact-9 lap-2 larp-1 larp-5 latd-1 lbp-3 lbp-4 lbp-9 ldh-1 ldp-1 lea-1 lec-1 lec-10
lec-12 lec-2 lec-4 lec-6 lec-9 lelo-4 lem-2 lem-4 lep-5 let-19 let-23 let-391 let-526 let-607 let-630 let-70 let-721 let-858 let-99 lev-9 lex-1 lfe-2 lgc-25 lgc-38 lgc-52
lgg-1 lgg-2 lgg-3 lgl-1 lgmn-1 lhgd-1 lhpp-1 lias-1 lid-1 lido-13 lido-15 lido-7 lig-1 lig-4 lim-9 lin-10 lin-13 lin-15B lin-17 lin-23 lin-28 lin-29 lin-35 lin-36 lin-38
lin-40 lin-42 lin-45 lin-46 lin-49 lin-5 lin-53 lin-54 lin-59 lin-66 lin-7 lin-9 linc-100 linc-105 linc-107 linc-108 linc-117 linc-118 linc-131 linc-143 linc-149 linc-153 linc-167 linc-2 linc-22
linc-27 linc-33 linc-35 linc-37 linc-43 linc-44 linc-50 linc-54 linc-60 linc-69 linc-73 linc-78 linc-8 linc-81 linc-82 linc-84 linc-90 linc-91 linc-92 lipl-3 lipl-5 lir-2 lir-3 lis-1 lit-1
LLC1.120 lmd-2 lmn-1 lmp-1 lmp-2 lmtr-3 lnp-1 lntl-1 lon-3 lpd-2 lpd-5 lpd-6 lpd-7 lpd-9 lpr-3 lrk-1 lro-1 lron-10 lron-11 lron-7 lrpr-1 lsm-1 lsm-5 lsm-6 lst-5
lst-6 lsy-12 lsy-13 lsy-2 ltah-1.2 ltd-1 luc-7L3 lys-8 M01E5.3 M01E5.4 M01E5.8 M01E5.t1 M01F1.4 M01G12.8 M01G12.9 M01H9.3 M01H9.4 M01H9.6 M01H9.9 M02B7.2 M02D8.3 M02E1.1 M02F4.t1 M02F4.t2 M03A8.6
M03B6.4 M03C11.3 M03D4.78 M04B2.10 M04B2.11 M04B2.12 M04B2.13 M04B2.4 M04C3.1 M04F3.4 M04F3.5 M05B5.7 M05B5.9 M106.6 M110.3 M117.1 M117.11 M117.12 M117.3 M142.5 M163.1 M163.11 M163.12 M163.13 M163.15
M163.16 M163.17 M163.19 M163.20 M163.t2 M176.4 M18.11 M18.12 M195.5 M195.6 M28.13 M57.t1 M60.12 M60.4 M7.15 M7.8 M79.11 M79.14 M79.15 M79.5 maa-1 mab-10 mab-20 mab-21 mab-3
maco-1 madd-3 madf-10 madf-11 madf-2 madf-8 madf-9 maea-1 mafr-1 magi-1 mai-2 mak-1 mak-2 malt-1 manf-1 mans-1 mans-3 maph-1.1 marb-1 marc-2 marc-6 mars-1 mask-1 mat-1 math-27
math-33 mau-2 max-1 max-2 mbf-1 mbk-1 mbk-2 mboa-3 mboa-6 mboa-7 mca-1 mca-2 mca-3 mcd-1 mce-1 mcm-10 mcm-2 mcm-3AP mcm-4 mcm-5 mcm-7 mcp-1 mcrs-1 mctp-1 mdf-1
mdf-2 mdh-1 mdh-2 mdl-1 mdt-1.2 mdt-18 mdt-19 mdt-22 mdt-26 mdt-6 mdt-9 mec-10 mec-12 mec-17 mecr-1 mef-2 mei-1 meic-1 mek-1 mekk-3 mel-26 mel-46 melo-1 melo-2 memb-1
mep-1 mes-2 mes-6 met-1 metl-1 metl-2 metr-1 mev-1 mex-1 mfap-1 mff-2 mfsc-1 mfsd-13.1 mfsd-8.1 mgrn-1 mib-1 mics-1 micu-1 micu-3 mif-1 mif-2 mif-3 mif-4 mig-1 mig-22
mig-38 mig-5 miga-1 mir-1831 mir-1832.2 mir-2 mir-2213 mir-2214 mir-2216 mir-2218.1 mir-229 mir-239.1 mir-239.2 mir-240 mir-241 mir-243 mir-253 mir-270 mir-34 mir-35 mir-354 mir-36 mir-37 mir-38 mir-39
mir-40 mir-41 mir-42 mir-43 mir-44 mir-47 mir-4920 mir-4929 mir-4932 mir-4934 mir-4936 mir-51 mir-52 mir-53 mir-54 mir-55 mir-5549 mir-5551 mir-5595 mir-56 mir-58.1 mir-64 mir-65 mir-72 mir-75
mir-77 mir-786 mir-788 mir-79 mir-80 mir-800 mir-8186.2 mir-8196.1 mir-8201 mir-8209 mir-8210 mir-90 misc-1 mix-1 miz-1 mlc-5 mlcd-1 mlk-1 mlt-3 mltn-1 mma-1 mmad-1 mmcm-1 mml-1 mms-19
mnk-1 moa-2 moag-4 mob-1 mob-2 mob-3 mocs-1 mod-1 moe-3 mog-1 mog-3 mog-4 mog-5 mog-7 molo-1 mom-1 mop-25.1 mpc-2 mpdu-1 mppb-1 mpst-3 mpz-3 mpz-5 mrck-1 mre-11
mrg-1 mrp-2 mrp-3 mrp-5 mrpl-1 mrpl-12 mrpl-13 mrpl-15 mrpl-17 mrpl-18 mrpl-19 mrpl-20 mrpl-23 mrpl-28 mrpl-34 mrpl-35 mrpl-36 mrpl-37 mrpl-40 mrpl-45 mrpl-47 mrpl-49 mrpl-55 mrpl-58 mrpl-9
mrpr-1 mrps-10 mrps-12 mrps-16 mrps-17 mrps-18A mrps-18B mrps-21 mrps-24 mrps-31 mrps-35 mrps-7 mrt-2 msi-1 msra-1 mstr-1 mtch-1 mtcu-2 mtg-1 mtm-3 mtm-5 mtm-9 mtr-4 mtss-1 mtx-1
mus-101 mut-15 mut-16 mut-7 mvb-12 mvk-1 mxl-2 mxl-3 myrf-1 myrf-2 mys-1 mys-4 nac-1 nac-2 nac-3 nap-1 nape-1 nape-2 nars-1 nas-10 nas-29 nas-39 nasp-2 natb-1 natc-1
nath-10 nbet-1 ncbp-1 nceh-1 nck-1 ncl-1 ncr-1 ncs-2 ncs-4 ncs-5 ncx-6 ndab-2 ndc-80 ndk-1 ndrr-2 ndua-13 ndua-2 ndua-5 ndua-7 ndua-8 ndub-3 ndub-7 ndub-8 nduc-2 nduf-11
nduf-2.2 nduf-6 nduf-7 nduf-9 ndus-8 nduv-3 ndx-4 ndx-6 ndx-8 nefr-1 nekl-2 nep-26 nex-2 nfi-1 nfx-1 nfya-1 nfyc-1 ngat-1 ngp-1 nhl-2 nhl-3 nhr-1 nhr-10 nhr-101 nhr-104
nhr-105 nhr-107 nhr-109 nhr-114 nhr-117 nhr-119 nhr-12 nhr-121 nhr-122 nhr-13 nhr-131 nhr-132 nhr-133 nhr-134 nhr-135 nhr-142 nhr-151 nhr-152 nhr-168 nhr-17 nhr-170 nhr-178 nhr-180 nhr-182 nhr-184
nhr-190 nhr-193 nhr-201 nhr-202 nhr-203 nhr-206 nhr-207 nhr-208 nhr-21 nhr-212 nhr-213 nhr-227 nhr-228 nhr-23 nhr-232 nhr-237 nhr-25 nhr-255 nhr-256 nhr-287 nhr-291 nhr-3 nhr-31 nhr-32 nhr-34
nhr-35 nhr-44 nhr-47 nhr-48 nhr-49 nhr-50 nhr-55 nhr-56 nhr-57 nhr-58 nhr-59 nhr-64 nhr-65 nhr-66 nhr-68 nhr-69 nhr-71 nhr-78 nhr-79 nhr-80 nhr-83 nhr-84 nhr-85 nhr-87 nhr-88
nhr-90 nhr-92 nhr-94 nhr-95 nhr-97 nhr-99 nhx-4 nhx-8 nifk-1 nipa-1 nipi-3 nkat-3 nkb-3 nlp-28 nlp-29 nlp-33 nlp-4 nlp-40 nlp-79 nlt-1 nmad-1 nmat-2 nmgp-1 nnt-1 nobh-1
noca-1 noca-2 nog-1 nol-10 nol-56 nol-58 nol-6 nola-3 nono-1 nonu-1 nop-1 nos-3 nosr-1 npp-1 npp-10 npp-11 npp-12 npp-14 npp-18 npp-19 npp-2 npp-20 npp-23 npp-25 npp-27
npp-3 npp-6 npp-7 npp-8 npp-9 npr-23 nprt-1 nra-2 nra-4 nrd-1 nrde-2 nrde-4 nrfl-1 nrsn-1 nrx-1 nse-4 nsf-1 nspa-5 nspa-9 nspc-17 nspd-11 nspe-8 nspg-14 nspg-9 nsph-1.2
nssp-38 nssp-58 nstp-6 nstp-8 nsun-5 nte-1 ntfc-1 ntl-11 ntl-2.1 ntl-2.2 ntl-4 nuaf-1 nucb-1 num-1 nuo-1 nuo-2 nuo-3 nurf-1 nxf-1 nxt-1 oac-14 oac-33 oac-7 oatr-1 oaz-1
obr-4 ocrl-1 oga-1 ogdh-2 ogt-1 orc-5 osgn-1 osm-7 ost-1 osta-3 ostd-1 ostf-4 otub-2 paa-1 pab-1 pab-2 pabp-2 pafo-1 pah-1 pak-2 pals-19 pals-2 pals-20 pals-21 pals-22
pals-24 pals-31 pals-34 paml-2 pan-1 panl-2 panl-3 pap-1 paqr-1 paqr-2 par-2 par-5 pas-1 pas-3 pas-4 pas-5 pas-7 pash-1 pat-4 pat-6 patr-1 pbrm-1 pbs-1 pbs-2 pbs-3
pbs-7 pcaf-1 pcca-1 pccb-1 pcf-11 pch-2 pck-2 pcm-1 pcmd-1 pcn-1 pcrg-1 pcyt-1 PDB1.1 pde-12 pde-3 pde-4 pde-6 pdhb-1 pdhk-2 pdi-1 pdi-2 pdi-3 pdi-6 pdp-1 pdr-1
pdtf-1 pdzd-8 peb-1 pek-1 penr-1 perm-3 pes-4 pes-5 pes-9 pfd-1 pfd-3 pfd-4 pfd-5 pfd-6 pfkb-1.1 pfs-2 pgal-1 pghm-1 pgk-1 pgp-1 pgph-3 pha-4 phaf-1 phb-1 phb-2
phf-10 phf-34 phip-1 phka-1 phm-2 pho-11 pho-9 picd-1 pif-1 pifk-1B pig-1 piga-1 pigb-1 pigm-1 pigx-1 piit-1 piki-1 pinn-1 pir-1 pir-2 pisy-1 pitp-1 pitr-1 pix-1 pkc-1
pkc-2 pkc-3 pkd-2 pkg-2 pkhm-2 pkn-1 plag-15 plc-2 pld-1 plin-1 plk-1 plp-2 plpp-1.3 plrg-1 pmk-2 pmlr-1 pmp-3 pmpl-1 pms-2 pmt-1 pmt-2 pnk-1 pod-2 pola-1 pold-1
pole-4 polh-1 polq-1 popl-1 popl-7 ppat-1 ppcd-1 ppfr-1 ppgn-1 pph-4.1 pph-4.2 pph-5 ppk-1 ppk-3 ppm-1.A ppm-1.D ppm-1.G ppm-1.H ppm-2 pqbp-1.1 pqbp-1.2 pqe-1 pqn-18 pqn-20 pqn-21

Factor: Q86MJ3
